# CUGCAGG

Organism: Homo sapiens
Source: miEAA, miRBase Seed family mature

microRNAs (2):
- hsa-miR-10394-5p
- hsa-miR-1205
